M.dlpp
Caenorhabditis elegans, WormBase anatomy annotations

Post-embryonic cell of pedigree M.dlpp.

Identifier: WBbt:0007168
Parent terms: is a post-embryonic cell; is a body wall muscle cell from M lineage; is a DLL muscle

Genes expressed here (4):
- let-381 (Forkhead box protein F): WBPaper00036106
- hlh-8 (Twist-related protein): WBPaper00003174
- lin-12 (lin-12/Notch intracellular domain): WBPaper00002277
- fozi-1 (Formin-homology and zinc finger domains protein 1): WBPaper00028855
